Organism: Homo sapiens
Source: miEAA, miRTarBase mature

microRNAs (27):
hsa-miR-106b-5p, hsa-miR-125b-5p, hsa-miR-151a-5p, hsa-miR-16-5p, hsa-miR-186-5p, hsa-miR-18a-5p, hsa-miR-18b-5p, hsa-miR-193b-3p, hsa-miR-196a-5p, hsa-miR-214-3p, hsa-miR-23b-5p, hsa-miR-320a-3p, hsa-miR-324-5p, hsa-miR-328-3p, hsa-miR-331-3p, hsa-miR-3619-5p, hsa-miR-423-3p, hsa-miR-4722-5p, hsa-miR-4735-3p, hsa-miR-4768-3p, hsa-miR-615-3p, hsa-miR-6165, hsa-miR-761, hsa-miR-769-5p, hsa-miR-877-3p,
hsa-miR-885-3p, hsa-miR-92a-3p

microRNA set: SPEN
